microRNA set: hormone catabolic process (GO:0042447)
Species: Mus musculus
Database: miEAA, GO Annotations indirect mature

microRNAs (8):
mmu-miR-24-3p mmu-miR-30e-5p mmu-miR-335-3p mmu-miR-339-3p mmu-miR-466d-5p mmu-miR-466i-5p mmu-miR-466k mmu-miR-466l-5p
